Disease: Glycogen Storage Disease Type III
Species: Homo sapiens
Database: DisGeNET, all sources
UMLS: C0017922
Class: Disease or Syndrome

Score 0.3 or more (2):
- AGL (amylo-alpha-1,6-glucosidase and 4-alpha-glucanotransferase)
- GBE1 (1,4-alpha-glucan branching enzyme 1)

Score below 0.1, mostly text-mined (6):
- G6PC1 (glucose-6-phosphatase catalytic subunit 1)
- COL6A2 (collagen type VI alpha 2 chain)
- GYS2 (glycogen synthase 2)
- PYGL (glycogen phosphorylase L)
- MADD (MAP kinase activating death domain)
- OLIG1 (oligodendrocyte transcription factor 1)
